GO term: cellular response to cGMP
Species: Homo sapiens
Database: Gene Ontology annotations
Description: Any process that results in a change in state or activity of a cell (in terms of movement, secretion, enzyme production, gene expression, etc.) as a result of a cGMP (cyclic GMP, guanosine 3',5'-cyclophosphate) stimulus.
Identifier: GO:0071321
Synonyms: cellular response to 3',5' cGMP; cellular response to 3',5'-cGMP; cellular response to cyclic GMP; cellular response to guanosine 3',5'-cyclophosphate
Parent terms: is a response to cGMP; is a cellular response to nitrogen compound; is a cellular response to oxygen-containing compound
Aspect: biological process
Evidence codes: IDA direct assay; IEA electronic annotation

Genes annotated directly (7):
- HCN4 (hyperpolarization activated cyclic nucleotide gated potassium channel 4): involved in, IDA PMID:22748890
- RAPGEF2 (Rap guanine nucleotide exchange factor 2): involved in, IDA PMID:10801446
- PDE3A (phosphodiesterase 3A): involved in, IDA PMID:17704206
- PDE2A (phosphodiesterase 2A): involved in, IDA PMID:17704206; IDA PMID:19828435
- HCN2 (hyperpolarization activated cyclic nucleotide gated potassium and sodium channel 2): involved in, IDA PMID:22748890
- SLC6A4 (solute carrier family 6 member 4): involved in, IEA
- NPR2 (natriuretic peptide receptor 2): involved in, IEA
